GOBP_REGULATION_OF_SOMATOSTATIN_SECRETION
Mus musculus, MSigDB 2026.2.Mm, GO biological process

regulation of somatostatin secretion

Exact source: GO:0090273

Members (8):
- Ffar4 (free fatty acid receptor 4)
- Cckar (cholecystokinin A receptor)
- Adcyap1 (adenylate cyclase activating polypeptide 1)
- Sct (secretin)
- Kcnk16 (potassium channel, subfamily K, member 16)
- Irs1 (insulin receptor substrate 1)
- Cckbr (cholecystokinin B receptor)
- Cacna1e (calcium channel, voltage-dependent, R type, alpha 1E subunit)
